nucleus (part 2 of 2)
Homo sapiens, Harmonizome dataset GO Cellular Component Annotations 2025

A membrane-bounded organelle of eukaryotic cells in which chromosomes are housed and replicated. In most cells, the nucleus contains all of the cell's chromosomes except the organellar chromosomes, and is the site of RNA synthesis and processing. In some species, or in specialized cell types, RNA metabolism or DNA replication may be absent. (Gene Ontology, GO_0005634)

Link: http://amigo.geneontology.org/amigo/term/GO:0005634
Set type: cellular component
Association: gene-cellular component associations from curated gene annotations
Measurement: association by literature curation

Genes, continued:
NEK7, SNRPF, GCAT, RNPC3, U2SURP, CDK8, TP73, HEXIM1, TMEM190, ZNF211, DEF6, TNS1-AS1, YWHAG, POLR1A, MVB12B, MEIG1, CYGB, PITX1, YBX3, ZNF22, S100A6, MAD2L1, MARCHF7, BTBD18, USP17L18,
FUNDC2, NEDD8, FAM110A, RECQL, RMP64, HSPA5, RASSF2, DNLZ, VCPIP1, FANCL, ERBIN, RBM6, RGS2, AXIN2, ZNF799, AZIN2, TLE3, ETF1, TTC4, YY2, TUBG1, VHL, LDHC, ZNF404, NKX2-5,
SLU7, TET2, SREBF1, ZW10, NEUROD4, CYLC2, CCNE2, AARS1, GPKOW, THAP2, GRHL3, PSMD10, ING3, ATXN1L, KAT2A, PRKAB2, CSTF3, KCNN4, LOXL3, LARP7, PPM1D, KMT2C, HCFC2, MEMO1, ZNF528,
GSX2, NFIL3, PDCD4, NLRP2B, UBQLN4, FOXO4, PHF2, CDKL1, MORC1, PPID, RNF34, H2AX, ZNF696, NKX3-1, THAP7, PTPN6, HSPA13, DAZ1, FLG2, POU3F3, PRX, CLK4, ANKRD42, CLIP3, EXOSC7,
PPM1H, CDK5R1, ZHX3, C1D, RPL22, BCAS3, RBBP8, PPIG, MED29, ZKSCAN3, LPXN, H2AZ2, BCL2L12, CAMK1D, FBXW11, METTL8, TMA16, ID1, ZNF827, ZBTB20, LITAF, CDKN2D, SFR1, JMJD6, RNF216,
CT83, BNIPL, TAF2, BRPF3, AEN, NFYA, TIGD1, ZNF107, PPARGC1A, SALL3, CREB5, ID3, ASB2, PIN4, INTS6, TOP3B, DPEP3, JUN, CHD1L, CDKN1B, TENM2, NPLOC4, RPL7, MAGEA12, CDIP1,
ZNF776, AFF3, PITHD1, CPNE7, CTSL, PARP2, VPS26C, SERF2, THOC5, MAEA, NPAS2, PCBP1, ZNG1A, TFAP2E, CDKN2A, ANXA6, ZSCAN10, RCC1, ZBTB18, EGLN3, CLIC3, NUPR2, EVC2, ITPKC, CORO1A,
HDAC4, AIFM1, PTH1R, ESCO2, CDK15, ACADS, SUV39H2, HDAC3, HEY1, RBFOX3, METTL5, PRICKLE1, TMPO, YPEL5, MAX, DIAPH1, MAPK9, PBX2, ATP5PO, TPRX2, CREBL2, RNF168, EGR2, STK4, FPGT-TNNI3K,
RBM24, STRBP, CS, HMX3, TBX22, ZNF70, DST, ZNF490, ABRAXAS1, ZNF782, MORN3, TLX2, CBFA2T3, ZNF207, GCNA, ZNF623, CPSF7, RPL4, MCM9, LGALS3, NFE2, POLDIP3, CNOT6L, ZNF250, ZNF652,
SETDB2, CSTB, DTL, CELF1, PARD6G, CARD8, MAGED4, WTIP, KLHDC2, CTBP1, TLX1, ZNF620, BIRC2, CDK5RAP3, LRIF1, CHML, ADNP2, USP47, SRFBP1, NHEJ1, TSC22D4, TGIF2, TRMT1L, DCUN1D5, DDX47,
NME8, DUSP16, SPSB3, OSR1, ZCCHC8, USF1, MSX1, RAD9A, YBX1, MCMDC2, SMARCAL1, TEAD2, MBNL1, MTMR2, UXT, TRA2B, SSX5, ZC3H3, CRAMP1, LHX9, MNX1, RACGAP1, RANBP1, L3MBTL1, NEK6,
TAF4B, NFKBIA, POU5F1, FOXE3, JRK, LETMD1, PPP1R11, INTS14, FIGNL1, SAFB2, GJA1, IRAK1, ZNF311, DYNC1I1, PPP2R3B, ANKK1, TTC3, ARMCX5-GPRASP2, ZNF75A, MCM7, PRICKLE4, H2BC17, KDM5C, UBTF, HMGB2,
FOXA1, FAN1, MAPK11, BIVM, HMGA2, PHC1, TSPY2, PABPC1L2A, RBP7, SSRP1, DDX39A, MRPL19, HMOX1, METTL18, TDRP, NCOA7, LARP6, COIL, CDK13, SOX7, PPIL4, WDR74, RPS3, VCX, PRRX1,
CSNK1G2, STN1, ZNF503, CELF6, MLH1, PPM1F, GINS4, HDGFL3, ZNF850, MPHOSPH6, ATXN7L3, EXOSC4, UBC, TENM1, ETS2, IGHMBP2, DIP2B, CIRSR, PFN1, HNRNPH1, DLST, NMRAL1, NVL, RPL7A, PHF5A,
HOXA5, CCDC85B, PRKRA, POU3F1, CSRNP2, PTGES3, TRAIP, CDK2AP2, GNL3, BRCA2, RTRAF, UBE2J1, USP51, GTF2H3, PPIB, PER1, UBA52, HNRNPUL2, POLD2, NLRP1, KBTBD6, ASAH1, NFIA, SKIC8, KDM6A,
KMT2E, SOX8, ZNF689, RAP1GDS1, TRIM27, FTH1, ZNF534, NCOA1, SP100, PHF8, NGLY1, RLF, MCM8, ZNF860, SPATA31H1, BOLA2B, EYA1, ZFHX4, CMPK1, TUBA1A, EIF2AK1, RIT2, TUBB, FZR1, AGO4,
USP17L22, ACACB, PRSS23, PDXK, NUDT10, TRIM66, KHDRBS2, CRYBA1, TTF1, ANAPC7, KANK1, RACK1, NUDT4B, HIPK1, SNRPB, DNMT3B, RARB, TCF7, EXOSC8, CHD4, CSNK1A1, ZNF384, JAK2, PDCD5, RPS13,
POU2F2, GON7, HES7, NCBP3, SF3B3, GGNBP2, ADAD2, ZHX2, SH3BP1, CREB1, TRMT6, OSER1, CCNE1, SRPK3, CAND2, GSC, NRDE2, NEUROG2, PSEN1, TEX15, ZNF701, MED31, ZNF558, BAX, MCC,
MCRS1, SSX1, SYAP1, RPL3, CDKN2C, CALCOCO1, POLR2I, NKAP, SDR39U1, TSSK6, DHX30, ZNF44, DAPK1, ING5, FGF10, PHF19, RIPPLY2, OAS1, LSM1, PREB, SPOP, DDX20, SMAD3, GTF2A2, MT1B,
LPIN1, INTS13, ETS1, PABPC3, PAX8, NKX2-1, PMEPA1, DCUN1D4, INPP5K, MLXIP, HSP90B1, RIPPLY3, RHOB, ZNF705A, UBL5, VEZF1, ZNF200, RPS27A, TBX1, TAF3, ZNF517, CCNF, KLHL22, IKBKE, DXO,
TRIM15, MAPT, AARSD1, CUX1, ZNF587, TFCP2, ZNF212, DLG1, RANBP3, FRA10AC1, RSRP1, PRPF6, TPX2, NTAQ1, ILK, USP21, DBF4B, ZNF699, DRAP1, ZNF616, DTWD2, HNRNPK, RORA, PER3, CPHXL2,
ATAD2B, NSD3, GTF2F2, SYCP2, LHX5, ZNF80, BUB1, PRDX5, ATN1, SERTAD2, SLC25A5, CHAF1B, ZNF3, SLC25A31, STPG4, NR5A2, IER3, UBXN2A, METTL3, GPRASP2, BRCA1, PWP1, MYSM1, HOXA6, USP17L15,
GSX1, PDGFRB, SNRPG, MAGEA10, HEMK2, USP17L20, DUX5, LMO7, NXN, SAP30L, RTEL1, CCS, ZKSCAN5, CRABP1, DVL2, MICAL3, CALM2, TBX3, PALB2, DUSP2, TCF12, RAD9B, H2BC14, ZNF608, DTWD1,
PTEN, SYNE2, CPSF1, FHL2, TBPL2, COPRS, SOX6, ACRBP, RPS6KA2, CTCFL, DUSP12, PSME3IP1, NDUFAF3, RRP1B, ZNF761, DMD, XPO4, NOVA2, GID8, IMPDH1, MYCN, RAMAC, RPP40, TIA1, APBB2,
C19orf47, FOXD1, MAGEB18, TUBA1C, RNMT, FBXO5, ZNF560, CENPI, ACTN4, DMRTC2, PTPN22, PDS5A, FOXS1, HIF1AN, JAK1, PMF1-BGLAP, ZSCAN26, ZNF177, KAT2B, KPNB1, EIF1AD, ZNF160, CSTF2, BCORL1, PAPSS2,
COPS7B, STK24, PGAM2, TSPYL6, NR3C1, SOHLH1, TACSTD2, H3-3B, CLIP1, ZNF892, MUS81, ELF4, WASL, S100A9, MT1F, ACIN1, KCNH8, TP53, ZNF766, EIF3G, UBXN1, RFX7, ESRP2, ZNF189, APCS,
TTK, ZNF217, ZC3H13, KDM4D, ARID3A, FAM9B, CDK10, RPS24, SMC1A, PSMB8, PDHA2, TFAP2C, PSMC4, DFFB, ZNF260, RPL30, CMTR2, LCOR, DDX4, XRN2, HMG20B, METTL14, CSNK1D, RBM27, ARX,
RRAGB, CAPZA3, LDHD, STAT1, ZNF385C, NFKBIL1, MEF2B, UBE4B, HES5, SLC25A19, NEK2, FERMT2, CDY1, KIF18A, ZFP91, BTBD3, VGLL4, MYBL2, CDCA7L, HINT1, ID2, ALKBH1, MED6, RASSF1, GPATCH3,
CCIN, ANXA7, POU2AF2, SH2D3C, RPS15, IRF6, CDK16, MSH5, WDR76, CBFA2T2, MLF1, HIC2, HECA, PRDM8, POLA1, VSX1, RARA, RUNX1, ZNF417, CYCS, USP32, AGAP2, KLHL31, USP44, PITX3,
ZGRF1, HSPA4, ZNF749, RBM47, NR1H3, MRTFB, CCNG2, ARID4A, TCF20, UBE2QL1, HUWE1, MXI1, TRERF1, MAGEB10, ZNF507, MT1H, MBD1, MYOG, CRABP2, SEPTIN4, EEF1B2, TAL1, THOC2, OGDH, GET1,
TRO, ZNF583, OTUD5, TFDP3, CDC27, EWSR1, DDX56, DPPA4, FABP6, WWOX, PLK5, BARHL1, PPT1, CWC22, DYRK3, ANP32A, ATF3, PDS5B, PHF12, PRAG1, TRMU, CENPV, C3orf38, PHC2, RFC3,
LSM6, NANOGP8, MED19, CARM1, GPER1, EHD4, KIF20A, SGTA, UBE2B, PSMA5, EED, UBE2Q1, TAF8, TSHZ2, SOX5, BABAM1, MGMT, EIF5, MT1HL1, PKM, ZEB2, ZNF71, PP2D1, DDX10, PRKD2,
CCNJL, PRKAA1, FLCN, FIBP, CLU, NOP2, SIRT7, PER2, DUS1L, RBM8A, TCEAL1, AFG2B, SAMHD1, SESN1, NAA50, TMEM89, NAIF1, ZFP3, ELK4, STOX2, SNRNP35, SNRNP70, VSTM2A, CD74, SCGN,
DDX19A, BAG1, DNASE1, AREG, PPP1R13L, MED22, EIF2AK4, ZNF670, APOBEC3G, TYMS, MAGEC2, SOX11, PRMT2, PPM1B, AKIRIN2, C2CD2, SNRPD3, RPL13A, NFU1, METTL22, FAF1, ACTL6A, RPS9, CCDC62, MAP1S,
EIF3E, IRF2BP1, PHB1, PNLDC1, ZNF407, RNF146, ZNF845, CDK1, DACH2, MEFV, PATL2, UBE2NL, L3MBTL4, MAGEA6, SWAP70, STARD9, CABYR, EP300, CDY2A, SPAST, PTP4A1, PKP1, TRDMT1, FABP7, HNRNPC,
MYT1, FTMT, PPP2R5E, MAGEA9, INPPL1, WEE2, S100A8, WDR5, PLSCR4, LHPP, TUBG2, XRCC6, CRTC1, SMARCA4, EIF4A3, CCNI, KIAA1614, VCX3B, URM1, PYCARD, UBA3, PLAGL2, ARID3B, CDC73, SOX2,
SRPK2, FTO, HDAC5, H2AB1, TOX, MBD5, SYCP3, CNBP, CEBPG, ZNF586, FOXC2, DAZAP1, SORBS3, ETV6, LSM2, BRD4, HOXB7, TEF, KDM8, CETN1, CDYL2, N4BP2L2, ELP3, POMP, NACA,
SRRD, SPANXB1, RNF10, RSF1, FAM209B, APOBEC3F, YWHAZ, SYNPO2, ING1, ELAC2, ERCC3, MAGEA1, DDX39B, CSRP1, ZNF561, TRIM28, NME1, ZBTB4, GDAP1, POLR2E, TFE3, GRHL1, RARG, TP53INP1, SP140L,
LRWD1, CDKL5, DCTN4, MTCH2, ARL2, HTATIP2, TBX4, NKTR, GPC6, UBA1, PWWP2B, ATXN3L, CCDC86, ARTN, MYG1, TOB2, ABL1, PHACTR1, LMCD1, FBXO7, ZNF208, FBH1, ZNF142, BAG6, CRNKL1,
RPS25, AGO1, POLR3A, KMT5B, DSPP, ZNF721, INSM1, TDRD9, TRPM7, CLIC2, GLI2, ZNF813, ILF3, CATIP, TCL1A, PARK7, PDZD2, SSBP3, RGS4, CBLL1, DNASE1L1, RNF20, SLC25A2, PIH1D1, POLR2L,
MIER2, CCN5, MYC, DICER1, BRD8, MIER3, EOMES, ZNF146, CDKN2B, RCHY1, FBXL3, UBE2E2, CEBPB, AIRIM, SOX13, LYZL4, INTS8, ADI1, ADAP1, PTK6, UBE2M, IGFN1, FABP1, TBL1XR1, PALD1,
WWC1, ZFP36, MSX2, POLL, ALX4, CCNT2, PLCB1, RSBN1, FYRD1, ACTR2, PRSS37, TEN1, ZNF480, LGALS9, XRCC3, FOXL2, POLE3, MAFK, ZNF563, SERTAD1, RFX6, SIX6, DECR1, TENT5B, ZNF823,
FAM209A, STK36, TSC1, PLCZ1, ZFPL1, ATF6B, SLC25A37, TCERG1L, DHX8, PPP2R5D, SIRT6, ZNF256, PAXIP1, UBAP2, NAB1, PARP12, CPEB1, TEKT1, HNRNPF, HNRNPA3, ZFP69B, FXR2, MRNIP, KDM5D, INCA1,
PLTP, H2BC12, UBE2H, ZC3HC1, STYX, XPO1, RBM26, DSCAM, VRTN, RNF38, TRAPPC2L, HSD17B4, OVOL1, RAD54B, RBM3, PRPF3, ZNF251, SRRM4, BRF2, USP17L19, CENPO, CRHBP, S100A11, ZNF787, MIS12,
FHIT, EXOG, YY1, TP53BP1, OAZ3, RFX2, SCRN1, TRNT1, AURKA, DCTPP1, KHSRP, CDX4, PASD1, CAND1, PAX6, HES4, RPL37A, WDR26, STRN3, ZNF546, HNF1A, ARMC8, AGBL5, HOXA1, MCMBP,
TUBB4B, LARP1B, HNRNPCL4, OPTN, INCENP, KDM7A, MAP2K2, ABITRAM, UBE2J2, MED12, SIN3A, ZNF614, NUDT11, FANCA, ZIC1, PSIP1, SHOC2, TRIM26, TCF21, RNPS1, ZNF81, TRIB3, KIN, IKZF4, CHP2,
NFYC, ABRAXAS2, ZNF705G, ORC5, FLII, SRSF4, GPC4, ZBED2, INTS3, ETV4, NR5A1, GTF2IRD2B, CHEK2, CIMIP2A, GK, TNP1, TLX3, ALPK3, TTBK1, MAGEB6, TNKS2, MEAK7, ZPBP, SSX2, XRCC1,
PPP2R5B, PSMB6, GCHFR, RPS2, IKZF3, NR4A3, SPIC, TIPIN, SPIB, KHDRBS3, CRY2, GPBP1, MBD3L5, SCAF4, SOX14, AURKB, ZFP69, ZNF396, SMC6, ISCU, MAGEB2, KDM4B, PRKAG3, OTX2, PSMD2,
SH3BGRL, AHDC1, KPNA4, ZNF493, HIPK3, TFPT, INPP5E, SHMT1, BUD13, LRPPRC, ZNF706, LEO1, ZC3H12A, TRPS1, HNRNPR, ZXDC, CENPQ, WDR70, AICDA, ORC4, ZNF703, BMAL2, LIG4, SMG1, IPO5,
FOXP2, ZNF57, NSFL1C, SSBP4, DHX38, MAGOHB, PPP1CA, ZBED6, DHX9, SMARCD3, CASP2, CTBP2, SNRNP40, SNIP1, CSE1L, RPL18, NSRP1, H2BC4, TLE1, NF2, ZNF292, TAF1B, TEKT4, NUFIP2, LOC102724023,
RPL36AL, MT3, HNRNPL, PAPOLB, IL33, EDC4, PLSCR2, UBE4A, CYLC1, ZNF627, SCML1, RDH14, ZNF32, EZH2, PHF3, SCAND1, TEKT3, NELFB, THAP1, UFM1, FOSL1, H2BC3, ITGB3BP, NCDN, SAMSN1,
SORBS2, ZNF573, HSPB3, SPRN, CCNJ, ZNF487, MGA, METTL21C, SAP30, AJUBA, WDR33, APOBEC3A_B, ZBTB21, DMAP1, CETN2, DLX4, NLRC5, SMAD1, MTUS1, ARPC2, SNAI2, PPP1R7, NR1D2, FBXO43, PPM1M,
RAB33B, BTG3, ZNF132, FGFR2, DPCD, ARID1A, PITPNA, SETD1B, EN2, RFX5, AIRE, XRCC4, AKAP8, SGMS1, RBM20, FAM220A, THOC6, NLK, ZFP1, FABP3, RANBP2, TRAK1, PSME3, AZGP1, PRMT9,
RBM15B, HNRNPA1, TSLIG3A, DMTF1, UBN1, DOCK10, NSMCE4A, VXN, REXO4, DNAJC2, ARRB2, PDIK1L, HNRNPA2B1, SATB1, CLIP4, MAZ, ZPBP2, PIAS4, UBE3D, MYOD1, CCNY, PLRG1, CC2D1A, KATNBL1, BEX2,
MTUS2, GATAD1, SETDB1, CEP43, ALKBH5, TIGD5, UHMK1, NPAT, ANAPC4, CARNMT1, TRIM24, ZNF516, TWIST2, USP17L8, ZNF544, PFDN4, RBM33, EVX1, SERBP1, PSMB10, ZFPM1, POLR2G, RPS8, CDPF1, CSRP3,
TRAF6, ZMIZ1, NCOR2, ZC3H12C, CASP3, EXOSC6, RPRD1A, DLC1, C2CD4A, NFIB, PDIA3, H2BC26, MDFIC, ZNF513, ANXA9, CFTR, ZNF629, TDP2, RITA1, CHFR, ACTR8, ZNF397, TBL1Y, TRIM35, SND1,
TNKS, NFE2L3, ZNF609, TSLIG2, SIAH1, ANAPC11, ESPL1, PDGFRA, USP37, PTPRE, PLA2G4A, PUS1, CUL4B, GMNN, CAMTA1, SBNO1, SOX30, BCCIP, IRX1, PPP1CC, ESCO1, STAMBP, PIK3CB, GCH1, DYRK2,
UBE2Z, SAP18, RNF7, GPATCH8, ATXN1, XPO6, HOXA9, SPANXA2, MAB21L2, SRF, PROC, EAPP, TOPBP1, PSMB3, ZNF451, DTNB, THRAP3, PRDM4, ZNF431, ELP5, SH3RF2, PDCD6, ZCWPW2, ZNF439, HOXD11,
NFKB1, RPS3A, PITX2, AGAP3, ERCC6L2, UPF1, H2AC7, YAP1, UTP3, PHC3, ZFP36L2, HINFP, TBX2, CIZ1, HMGN2, COPS8, LHX4, PRDM9, RAD51D, ZNF423, BCAS2, DYRK4, NOTCH2, TP53INP2, ACTR3,
NEK1, NFS1, GPX4, MAMSTR, RGS22, TGM2, SFRP4, TRIM68, REEP6, PALLD, VGLL1, CCND3, RPS6KA5, CAMTA2, NELFA, SMARCAD1, CHID1, JMJD4, MAPK7, ARID5B, IPPK, EIF4ENIF1, ARMC12, DDX42, DYRK1A,
DNAAF4, ZNF597, SOX1, MOB3B, SLC25A10, SMU1, NAA30, NAF1, CUL3, PSMD7, SYCE3, MPC2, PTF1A, LENG8, WTAP, ARVCF, APBB3, OVOL2, RBBP5, WBP11, USP28, ZIK1, DGUOK, NFXL1, ZCCHC12,
MDC1, SETD1A, SPACA9, FBP1, ZFP57, ARID4B, ZNF775, SMYD3, HOXD8, PRKAB1, ITPKB, FBXL17, FAM50A, ARL3, MAGEA11, MED28, LOC122539214, SOX21, S100PBP, TBP, CHD6, APOBEC3C, ECT2, ZNF841, FSBP,
SF3B2, RALY, UPF3A, CBX6, TEAD4, H2AC11, ZNF334, SMARCE1, LHX2, USP17L7, TAF7, TGFBR1, ZIC3, NTHL1, SENP3, JAZF1, KRT2, NFILZ, CREB3L2, TNK2, JPT1, TBXT, PEG3, HSPH1, IFRD2,
SLC6A4, DCAF1, APTX, TWIST1, NUDT5, SMAD6, CHRAC1, PPP2R1A, HIP1, LSM7, H2AZ1, SCAF1, TENT5C, TUBB2B, KANSL1, POP7, ZNF674, STK11, SLC25A11, BAG4, ZNF784, PARP1, NPM1, TSC22D1, BPY2,
MEIOC, TOB1, PDHX, NR4A1AS, KDM2B, STUB1, EYA3, PRP4K, HELB, TSPY8, ZNF771, FABP2, HMGN3, MAGEB1, EYA4, TCEA1, GTF2B, ZNF169, NCAPG, SF3B5, TSLIG3B, RAD51, BCOR, KLF11, FRK,
HSPB7, SYNE1, DAND5, COLEC12, SSX3, SIRT3, C1QBP, SOX10, SACK1G, REV3L, KAT5, DGCR8, TARBP2, TEX10, ANGEL1, ATRIP, SPOCD1, RAD51AP1, PTPRA, RNF220, MCRIP1, CFH, ODF2, SERPINA3, CLN3,
FHL5, SENP5, GLIS3, UBE2K, HDAC8, NMNAT1, SRCAP, CRYAB, APOE, SLFN12, L3MBTL3, REL, MBD3L2, SNAPC5, PHF23, ZNF34, TNFAIP8L2-SCNM1, MMP12, OSGEP, KDM4E, RNF40, ZC3H12D, PMS1, PPP2R1B, KRT10,
PMS2, PTPMT1, PFKM, TOP2A, AGER, CDK3, HOXA2, NEUROG3, STK17B, CYREN, SPAG6, UBP1, FBXO38, RIDA, MEX3D, GLMP, CENPA, ZNF639, ZNF765, BHLHE40, FEN1, SRSF2, TBX18, HIPK2, RNF111,
ZNF844, NT5C1B-RDH14, DNASE1L3, ISG15, RAD23B, OLIG2, LAP3, MSMB, GABPB1, MORC3, SGK1, ZFP37, NUP98, SLC5A5, TBX21, RBMX, INTS5, PTPN23, ZNF319, MSL3, PEX19, RAG1, TLE7, RNF126, FABP5,
NHERF1, HORMAD1, ZNF491, HES2, YWHAE, KAT6B, HSPA14, MIPOL1, TBL1X, IRF4, ZNF836, TSSC4, SPATA31F1, PSMC1, HDAC9, LATS2, CIRBP, NAP1L3, MIS18A, TUBB2A, APPL2, ZNF595, COXFA4L3, SUMO1, HOXD9,
ZNF772, TSHZ3, SDE2, ZNF557, PKN1, RIMBP2, UBE2S, DAPK2, ZNF804B, MAML2, ZNF426, NLRP3, SETD5, DYNLL2, LPIN3, MCM4, YTHDC1, AASS, BCL11A, NR6A1, RIMBP3C, RAI2, ZNF785, GGH, INTS4,
RIOX1, TERF2IP, KLF9, PARG, IQGAP1, CCDC69, ZNF610, MAGEB4, DEAF1, SARS1, RBPJ, ZNF35, CREB3L4, ZFP14, BCL11B, PCGF6, ZNF443, ZFHX3, CRYGD, DPY19L2, AHNAK, OTUB2, ARL4C, TRIP6, CDC25A,
PLSCR3, CDK7, MAGEF1, JPT2, ZNF304, SLF1, MLF2, PSMB1, RANGRF, MBD6, ZNF99, RPL23A, HAND1, PKDREJ, CTNNB1, EMG1, PSMD3, WEE1, RPL15, AHRR, MT2A, DPH3, PATZ1, YARS1, FMN1,
ALS2, ZNF705B, ZNF470, ERCC5, ZMIZ2, SUZ12, TRIM21, FOS, SENP7, DBR1, SLC25A6, PIF1, SMURF2, ZNF559, GBP2, LIMK1, DTX3L, EXOSC1, UGDH, HSPB6, RGS8, CCNH, TAF6, HSPA6, CBX1,
SINHCAF, HP1BP3, FAM111A, HNRNPH3, KDM4C, LMO1, ZNF770, PPP4R2, ATAD5, ESR2, PSMC6, HDAC6, HOXB8, ZHX1, GTPBP3, GEMIN8, DLX3, ZNF606, ANKRD17, CDK6, FGF13, MAPKAP1, ERICH6, GMCL1, ATP5F1B,
JPH2, KRT14, HOXB3, DGKB, TSPYL1, ZNF316, SPRTN, PTPN11, CTDP1, ZNF551, AMMECR1, SLC2A14, MOSPD1, IGF2BP3, DGKD, PARD6A, APOBEC2, MED13, TMEM38B, RNF187, HAUS8, ZNF112, LSM5, NAT10, GATA3,
ZMYND11, RGCC, ORC3, EIF5B, ATMIN, PCBP3, POU1F1, KLF10, NR4A2, PSMA7, SKIL, RNF2, LHX1, ZNHIT6, AKAP4, BNC1, ACOD1, DDX46, KCTD1, SNAPC3, ZNF425, LMX1A, FOXG1, STRADA, MAGEB16,
CDK20, UBXN7, BKGD, TEX264, AKT1, SKI, BLM, NR1D1, HDHD3, PKIB, CCNB2, SMAD2, SIX5, SPI1, HEY2, NUCKS1, CBX5, UCHL5, POLE4, ADRA1B, ZNF565, ID4, NEK3, PPCS, PRKAG2,
TAF9, HMX1, NSD2, ZNF550, LIN9, EIF4E, ZNF570, STIP1, ALAD, CREM, ZNF300, NFAT5, NEIL3, TCIM, PABPN1L, SMYD2, AURKC, ZNF496, COPS3, TXK, POLD1, PRR7, MAGEA8, BIRC3, ANKRD6,
SMIM29, HIRIP3, PRPF38A, CPHXL, DIAPH3, CASP8AP2, MTA2, RBM14-RBM4, FOXA3, DDB1, CDK2, GCM2, VAX2, KMT2B, KMT5A, FOLR2, SLC39A9, MAP2K7, MOK, H3C7, TXNL4A, FOXI3, PRPF4, TAF11, SPDL1,
SPATA24, PNMA5, RPS18, BUD31, NELFE, PHF24, CRY1, SF3B4, ERCC4, ZNF345, CNPPD1, CDK5, TSPY9, PHF14, KMT2D, CDK11B, PISD, TENM4, MBD4, CXXC5, CENPT, IRX5, POLR1D, LOXL2, SNRPE,
USP17L2, TLDC2, VDAC1, KLK1, PTPN13, RAN, RFC2, DEFB106A, PIP5K1A, FHOD1, AIPL1, APPBP2, MAGED2, PKP4, NOVA1, ZBTB7A, PRR19, AIFM3, AKIRIN1, RAD50, TRIP12, TERT, ZC3H6, SCML4, BANF1,
ECD, ZNF483, ZNF548, CD2BP2, FOXI1, ATF7IP, COMMD1, ATOH7, HSPB9, TCTN3, EXOSC9, CCNC, CST11, TRMT9B, ESS2, CCNA1, SERPINB9, KNL1, KDM1B, CSRNP1, SLC39A13-AS1, SHOX2, PPP1CB, IKZF5, IFI16,
RAD17, SBDS, UHRF2, HRNR, FBXO3, USP12, ING4, ZC4H2, CIB1, SOX4, IER2, KIF11, VDAC3, CFAP74, CMYA5, HENMT1, FOXO3B, PDZD7, WDR11, PSMD8, TAF13, NRL, MYCBP, DDX41, TRIM33,
H3-5, CALM1, DMRTB1, PERM1, ZNF442, PARD6B, MAGEL2, ATXN3, KCTD19, ERH, ETV5, ZNF268, PANK3, FOXN2, CHD1, IRF9, NXF2, PSMA2, ZNF19, GPS1, FOXR2, ZNF552, ZNF488, CFAP45, GFI1B,
MAGI2, ZNF555, PRPF31, STK17A, FOXJ2, METTL6, MICAL2, SRSF1, ZBTB14, SIRT5, KDM4F, PRM2, KMT5C, APEX2, HSPB2, MSH3, RORC, USP17L12, ZNF574, SMARCD1, CDCA7, TUBA3E, OLFM2, OTX1, NKX6-3,
ZIC4, POLR2J, ZNF229, ZNF675, MED25, SMN1, CILK1, SMC1B, ZNF596, NGRN, S100A5, PCBP4, THYN1, ANXA11, INTS1, TIAL1, MAPK8, NSD1, TRAPPC2, ZNF471, PBK, JDP2, BRWD3, SUPT4H1, ZC3H10,
CASC3, DYNLT4, TRIB2, MYO18A, PSMA8, PINK1, ZBTB3, S100P, GADD45G, ZNF324, IGF2BP2, ZNF286A, N4BP1, MBTD1, THUMPD2, NCBP1, NASP, KLF15, ESRRG, CREBBP, ERGIC2, TOP1, CIC, ZNF263, PROX2,
ZNF589, GADD45A, TDP1, TIPARP, PTBP3, SUB1, PNRC1, ZNF385B, MTDH, IRX3, INTS9, TFAP2D, GEMIN5, HES3, USP38, CEBPE, DDX23, ZNF462, CT45A10, SOX12, AKTIP, SNRPA, LGALS9C, SVEP1, NAA40,
BTBD7, LAS1L, SMYD4, RNASE12, FBXO32, OXR1, IDH3B, ZNF398, LMO3, TP53TG5, TAF6L, CWC15, TRIP13, VPS25, FNDC8, HMG20A, TRMT61A, PA2G4, ZNF283, ZMYND8, ASCL1, HMGB4, KIF20B, OCRL, CENPE,
IRS1, SEPTIN2, DUSP4, TELO2, ELOF1, PDCD2, ZNF461, MOB3C, BAZ2A, PAPOLG, SMNDC1, MEOX1, DNASE1L2, PKP3, RECQL4, SDR16C5, FOXF1, UBA6, DCAF8, NTMT1, PADI2, PABPC1L, RIMBP3B, NUFIP1, H2BC21,
CITED1, CSRP2, FOXO6, RFWD3, RGS10, AZIN1, ZNF658, RXRA, TTF2, ASCC1, SNRNP200, ZNF197, DNAJB1, ADPRS, ARPC4-TTLL3, PML, ADIG, ZNF133, TTI1, USP9X, SNRPD2, RUNX1T1, MKNK2, EIF2AK3, PGBD5,
RHOXF1, EMX1, TARS3, WWP2, MT1M, FOXL1, EXOSC10, ANXA2, PRDX1, PACRG, CDK18, TMEM53, H2AC1, USP17L4, MOB1B, UBE2V1, MAPK15, EEF1A1, PTBP2, GBX2, CEP290, FOXR1, MITF, H4C15, MMS19,
TSR2, CBX7, PYDC2, ATF7IP2, MLIP, BTG1, RNASE1, ZNF267, POU4F3, POU2AF3, COPS9, TNPO2, SACS, RBM10, PIDD1, DOK1, HOXC9, MSRB1, APBB1, FRAT2, CDK9, ZNF880, AURKAIP1, TFAP4, TARBP1,
PPP1R16B, RFXANK, FABP4, SRP54, TMCO2, GTF2H4, UBE2D4, TOR1AIP1, NUDT12, NDN, ADAM10, DIDO1, LSM11, CHTF18, ILF2, PRKCD, MSL1, PAWR, HCLS1, ATP5PB, PRDM1, DHX15, MSN, WDR37, PPP2R5A,
NKX1-1, CPEB4, EIF5AL1, CRBN, STEEP1, EIF1, LBR, CENPH, CDIN1, DSN1, UPF2, ZNF227, BANF2, HOXA11, QKI, NUAK1, ARNT2, ZNF346, PPIE, MRPL40, UBE2C, STAT4, MAF, PSMG1, MAPKAPK3,
EGFR, MED15, H3-4, MBD3L2B, PIWIL4, TAF12, ZNF808, CTC1, MYRFL, CMAS, TNNI2, C19orf33, KIFC1, MEPCE, CIPC, RCOR1, TBR1, NSMCE1, PRKACG, PLD4, SMARCA5, XPO5, WRNIP1, PSMD14, RFC5,
SNAI1, PTGIS, UBE2L3, TSPYL2, KRT16
